Organism: Homo sapiens
Source: KEA3, Cheng.KSIN library
Content: kinase-substrate interactions compiled by Cheng and colleagues

Substrates (15):
- ASAP3 (ArfGAP with SH3 domain, ankyrin repeat and PH domain 3)
- CSDE1 (cold shock domain containing E1)
- CTTN (cortactin)
- EIF4H (eukaryotic translation initiation factor 4H)
- HLCS (holocarboxylase synthetase)
- HNRNPH3 (heterogeneous nuclear ribonucleoprotein H3)
- JAK2 (Janus kinase 2)
- KAT5 (lysine acetyltransferase 5)
- KLHL25 (kelch like family member 25)
- MDFI (MyoD family inhibitor)
- NEK6 (NIMA related kinase 6)
- STK38L (serine/threonine kinase 38 like)
- TDRD1 (tudor domain containing 1)
- TFAM (transcription factor A, mitochondrial)
- TSN (translin)

Kinase: STK24 (serine/threonine kinase 24)
